# spinal cord neural tube

Organism: Danio rerio
Source: FishEnrichr library Phenotype GeneRIF Predicted zscore
Set type: genes predicted for the term from their co-expression with genes already linked to it

Genes (66):
- otpa (orthopedia homeobox a)
- cav3 (caveolin 3)
- col18a1a (collagen type XVIII alpha 1 chain a)
- bhlhe22 (basic helix-loop-helix family, member e22)
- vdac2 (voltage-dependent anion channel 2)
- mybpc2b (myosin binding protein Cb)
- nme2b.2 (NME/NM23 nucleoside diphosphate kinase 2b, tandem duplicate 2)
- nr2f1a (nuclear receptor subfamily 2, group F, member 1a)
- vim (vimentin)
- fgfr2 (fibroblast growth factor receptor 2)
- tmod4 (tropomodulin 4 (muscle))
- mylpfa (myosin light chain, phosphorylatable, fast skeletal muscle a)
- cdh2 (cadherin 2, type 1, N-cadherin (neuronal))
- smyhc1 (slow myosin heavy chain 1)
- hoxb8a (homeobox B8a)
- tnni2a.4 (troponin I type 2a (skeletal, fast), tandem duplicate 4)
- gap43 (growth associated protein 43)
- hs3st1l2 (heparan sulfate (glucosamine) 3-O-sulfotransferase 1-like 2)
- chrnd (cholinergic receptor nicotinic delta subunit)
- mef2ca (myocyte enhancer factor 2ca)
- smyd1b (SET and MYND domain containing 1b)
- cnbpb (CCHC-type zinc finger, nucleic acid binding protein b)
- glra1 (glycine receptor, alpha 1)
- foxo4 (forkhead box O4)
- mdka (midkine a)
- tox (thymocyte selection-associated high mobility group box)
- robo2 (roundabout, axon guidance receptor, homolog 2 (Drosophila))
- dtnba (dystrobrevin, beta a)
- rpl36 (ribosomal protein L36)
- stac3 (SH3 and cysteine rich domain 3)
- otpb (orthopedia homeobox b)
- myo18aa (myosin XVIIIAa)
- neurog1 (neurogenin 1)
- shox (shox homeobox)
- col4a6 (collagen, type IV, alpha 6)
- evx2 (even-skipped homeobox 2)
- pgk1 (phosphoglycerate kinase 1)
- ewsr1a (EWS RNA binding protein 1a)
- dla (deltaA)
- nkx6-2 (NK6 homeobox 2)
- epha4a (eph receptor A4a)
- slc6a5 (solute carrier family 6 member 5)
- tnnt3a (troponin T type 3a (skeletal, fast))
- egfl6 (EGF like domain multiple 6)
- actn3a (actinin alpha 3a)
- fus (FUS DNA/RNA binding protein)
- gja2 (gap junction protein, alpha 2)
- atp1a2a (ATPase Na+/K+ transporting subunit alpha 2a)
- nr2f2 (nuclear receptor subfamily 2, group F, member 2)
- isl2a (ISL LIM homeobox 2a)
- ngs (notochord granular surface)
- nr2e1 (nuclear receptor subfamily 2, group E, member 1)
- zeb1b (zinc finger E-box binding homeobox 1b)
- gsk3ba (glycogen synthase kinase 3 beta, genome duplicate a)
- smyd1a (SET and MYND domain containing 1a)
- rapsn (receptor-associated protein of the synapse, 43kD)
- ascl1b (achaete-scute family bHLH transcription factor 1b)
- pou3f2b (POU class 3 homeobox 2b)
- meis1b (Meis homeobox 1 b)
- col4a5 (collagen type IV alpha 5 chain)
- dbx1b (developing brain homeobox 1b)
- gamt (guanidinoacetate N-methyltransferase)
- hoxd4a (homeobox D4a)
- myhz2 (myosin, heavy polypeptide 2, fast muscle specific)
- styxl2 (serine/threonine/tyrosine interacting like 2)
- ascl1a (achaete-scute family bHLH transcription factor 1a)
